Organism: Mus musculus
Source: miRecords validated targets

Validated targets (1):
- Dkk-1: PMID 19628328

microRNA: mmu-miR-293
